# Down-sloping shoulders

Organism: Homo sapiens
Source: Enrichr library DisGeNET
Set type: genes associated with a disease
Resource: https://www.disgenet.org

Genes (24):
- BAZ1B (bromodomain adjacent to zinc finger domain 1B)
- BCOR (BCL6 corepressor)
- CLIP2 (CAP-Gly domain containing linker protein 2)
- CUL4B (cullin 4B)
- EFNB1 (ephrin B1)
- ELN (elastin)
- EYA1 (EYA transcriptional coactivator and phosphatase 1)
- GTF2I (general transcription factor IIi)
- GTF2IRD1 (GTF2I repeat domain containing 1)
- IRX5 (iroquois homeobox 5)
- LIMK1 (LIM domain kinase 1)
- LMNA (lamin A/C)
- MLXIPL (MLX interacting protein like)
- NAA10 (N-alpha-acetyltransferase 10, NatA catalytic subunit)
- PAX1 (paired box 1)
- PIEZO2 (piezo type mechanosensitive ion channel component 2)
- PTCH1 (patched 1)
- PTCH2 (patched 2)
- RFC2 (replication factor C subunit 2)
- RUNX2 (RUNX family transcription factor 2)
- SPRTN (SprT-like N-terminal domain)
- SUFU (SUFU negative regulator of hedgehog signaling)
- TBL2 (transducin beta like 2)
- TRPV4 (transient receptor potential cation channel subfamily V member 4)
